inositol-1,3,4-trisphosphate 5-kinase activity
Rattus norvegicus, Gene Ontology annotations

Catalysis of the reaction: 1D-myo-inositol 1,3,4-trisphosphate + ATP = 1D-myo-inositol 1,3,4,5-tetrakisphosphate + ADP + H+.

Identifier: GO:0052726
Synonyms: inositol 1,3,4-trisphosphate 5-kinase activity
Parent terms: is a inositol trisphosphate kinase activity
Aspect: molecular function
Evidence codes: IBA biological aspect of ancestor; IEA electronic annotation; ISO sequence orthology

Genes annotated directly (1):
- Itpk1 (inositol-tetrakisphosphate 1-kinase): enables, IEA; IBA; ISO
